palmoplantar keratoderma-sclerodactyly syndrome
Homo sapiens, GenCC gene-disease validity submissions

Identifier: MONDO:0008416

Genes (1):
- SMARCAD1 (SNF2 related chromatin remodeling ATPase with DExD box 1): supportive (autosomal dominant, Orphanet) PMID:29409814; moderate (autosomal dominant, G2P) PMID:29409814 PMID:33400266
